GO term: retinal cone cell development
Species: Rattus norvegicus
Database: Gene Ontology annotations
Description: Development of a cone cell, one of the sensory cells in the eye that reacts to the presence of light. Cone cells contain the photopigment iodopsin or cyanopsin and are responsible for photopic (daylight) vision.
Identifier: GO:0046549
Parent terms: is a eye photoreceptor cell development; part of retinal cone cell differentiation
Aspect: biological process
Evidence codes: IEA electronic annotation; ISO sequence orthology; ISS sequence or structural similarity

Genes annotated directly (5):
- Crb2 (crumbs cell polarity complex component 2): involved in, ISO
- Ahi1 (Abelson helper integration site 1): involved in, ISO
- Rorb (RAR-related orphan receptor B): involved in, ISS; ISO
- Thy1 (Thy-1 cell surface antigen): involved in, ISS; ISO
- Rp1 (RP1, axonemal microtubule associated): involved in, IEA; ISO

Genes annotated directly: acts upstream of or within, ISO (12):
- Cabp4 (calcium binding protein 4)
- Mir124-1 (microRNA 124-1)
- Dio3 (iodothyronine deiodinase 3)
- Mir124-3 (microRNA 124-3)
- Mir96 (microRNA 96)
- Mir182 (microRNA 182)
- Mir124-2 (microRNA 124-2)
- Pde6c (phosphodiesterase 6C)
- Gnat2 (G protein subunit alpha transducin 2)
- Mir183 (microRNA 183)
- Hcn1 (hyperpolarization-activated cyclic nucleotide-gated potassium channel 1)
- Cnga3 (cyclic nucleotide gated channel subunit alpha 3)
